Organism: Homo sapiens
Source: DSigDB
Evidence: Therapeutic Target Database

Inhibitor (19):
AKT1 AKT2 AKT3 CHEK1 GSK3B LCK MAP2K1 MAP2K2 MAP2K7 MAPK1 MAPK11 MAPK12 MAPK14 MAPK8 PRKCA RAF1 ROCK1 RPS6KB1 SGK1

Compound: U-0126
